Organism: Sus scrofa
Source: Gene Ontology annotations
Aspect: molecular function
Evidence codes: IEA electronic annotation

Genes annotated directly (1):
- ARRDC3 (arrestin domain containing 3): enables, IEA

GO term: beta-3 adrenergic receptor binding
Binding to a beta-3 adrenergic receptor.
Identifier: GO:0031699
Parent terms: is a adrenergic receptor binding
